# G-patch domain containing (GPATCH)

Organism: Homo sapiens
Source: HGNC gene groups

Members (22):
- AGGF1 (angiogenic factor with G-patch and FHA domains 1)
- CHERP (calcium homeostasis endoplasmic reticulum protein)
- CMTR1 (cap methyltransferase 1)
- GPANK1 (G-patch domain and ankyrin repeats 1)
- GPATCH1 (G-patch domain containing 1)
- GPATCH11 (G-patch domain containing 11)
- GPATCH2 (G-patch domain containing 2)
- GPATCH3 (G-patch domain containing 3)
- GPATCH4 (G-patch domain containing 4 (gene/pseudogene))
- GPATCH8 (G-patch domain containing 8)
- GPKOW (G-patch domain and KOW motifs)
- NKRF (NFKB repressing factor)
- PINX1 (PIN2 (TERF1) interacting telomerase inhibitor 1)
- RBM10 (RNA binding motif protein 10)
- RBM17 (RNA binding motif protein 17)
- RBM5 (RNA binding motif protein 5)
- RBM6 (RNA binding motif protein 6)
- SON (SON DNA and RNA binding protein)
- SUGP1 (SURP and G-patch domain containing 1)
- SUGP2 (SURP and G-patch domain containing 2)
- TFIP11 (tuftelin interacting protein 11)
- ZGPAT (zinc finger CCCH-type and G-patch domain containing)

Identifier: HGNC group 579
